Organism: Danio rerio
Source: Gene Ontology annotations
Aspect: cellular component
Evidence codes: IBA biological aspect of ancestor; IDA direct assay; IEA electronic annotation; IMP mutant phenotype; ISS sequence or structural similarity

Genes annotated directly (12):
- cdh1 (cadherin 1, type 1, E-cadherin (epithelial)): located in, IDA PMID:29376824; IEA
- amotl2a (angiomotin like 2a): located in, IDA PMID:28790366
- rap1b (RAP1B, member of RAS oncogene family): located in, IMP PMID:19093037
- pard3ab (par-3 family cell polarity regulator alpha, b): located in, IDA PMID:28790366
- mlc1 (modulator of VRAC current 1): located in, IDA PMID:24824219
- cdh2 (cadherin 2, type 1, N-cadherin (neuronal)): located in, IDA PMID:21115806; IEA
- jupa: located in, IDA PMID:29376824
- magi1b (membrane associated guanylate kinase, WW and PDZ domain containing 1b): is active in, IBA | located in, IEA
- ctnna1 (catenin alpha 1): located in, IDA PMID:16319113; IDA PMID:27612508; IEA
- magi2a (membrane associated guanylate kinase, WW and PDZ domain containing 2a): is active in, IBA | located in, IEA
- cdh5 (cadherin 5): located in, IDA PMID:19151727; IEA
- kirrel1b (kirre like nephrin family adhesion molecule 1b): is active in, IBA | located in, IEA

Genes annotated directly: located in, IEA (17):
- kirrel1a (kirre like nephrin family adhesion molecule 1a)
- cdh7a (cadherin 7a)
- jcada (junctional cadherin 5 associated a)
- cdh31 (cadherin 31)
- afdnb
- cdh12b (cadherin 12b)
- magi2b (membrane associated guanylate kinase, WW and PDZ domain containing 2b)
- magi1a (membrane associated guanylate kinase, WW and PDZ domain containing 1a)
- cdh8 (cadherin 8)
- pals1a (protein associated with LIN7 1, MAGUK p55 family member a)
- cdh12a (cadherin 12a)
- si:dkey-30c15.12 (si:dkey-30c15.12)
- afdna
- cdh11 (cadherin 11, type 2, OB-cadherin (osteoblast))
- cdh15 (cadherin 15, type 1, M-cadherin (myotubule))
- zmp:0000000625 (zmp:0000000625)
- jcadb (junctional cadherin 5 associated b)

Genes annotated directly: is active in, IBA (25):
- mpp2b (MAGUK p55 scaffold protein 2b)
- lin7a (lin-7 cell polarity scaffold A)
- si:cabz01074946.1 (si:cabz01074946.1)
- desma (desmin a)
- mpp7a (MAGUK p55 scaffold protein 7a)
- tmem47 (transmembrane protein 47)
- si:ch211-186j3.6 (si:ch211-186j3.6)
- kirrel2 (kirre like nephrin family adhesion molecule 2)
- kirrel3b (kirre like nephrin family adhesion molecule 3b)
- si:ch1073-220m6.1 (si:ch1073-220m6.1)
- pdzd11 (PDZ domain containing 11)
- frs2a (fibroblast growth factor receptor substrate 2a)
- magi3a (membrane associated guanylate kinase, WW and PDZ domain containing 3a)
- radil2a (Ras association and DIL domains 2a)
- si:dkey-11f4.20 (si:dkey-11f4.20)
- perp (p53 apoptosis effector related to pmp22)
- usp53b (ubiquitin specific peptidase 53b)
- si:dkey-22o22.2 (si:dkey-22o22.2)
- radil2b (Ras association and DIL domains 2b)
- lims1 (LIM zinc finger domain containing 1)
- magi3b (membrane associated guanylate kinase, WW and PDZ domain containing 3b)
- zgc:172136 (zgc:172136)
- pxnb (paxillin b)
- frs2b (fibroblast growth factor receptor substrate 2b)
- pals2b (protein associated with LIN7 2, MAGUK p55 family member b)

Genes annotated directly: located in, ISS (4):
- dnmbp (dynamin binding protein)
- scrib (scribble planar cell polarity protein)
- src (SRC proto-oncogene, non-receptor tyrosine kinase)
- yap1 (Yes1 associated transcriptional regulator)

Further genes annotated to more specific terms (197):
gja1b, vaspb, arvcfa, cldn5c, cdh26.1, cldn34a, tmem204, si:ch73-74h11.1, specc1la, jam2b, xirp1, pkp2, tnk2a, sirt2, fat2, cldn23l, cldn5b, shroom2a, nectin1a, si:dkey-92j12.5, dsg2.1, amot, ccdc85al, pard3aa, pdlim7,
nectin4b, si:ch211-250n8.1, cldn15lb, cldn18, fat3b, cldn23.1, frmd5b, plekha7a, tspan33b, gja10b, gjc4b, amotl1, epb41l5, pknox2, cldng, cgna, cldnj, cdh24a, wtip, arhgap17b, dsg2l, cldn26, cldn7a, kifc3, f11r.1,
lsr, pnn, lin7b, specc1lb, gje1a, tspan33a, pdlim3b, cldn23.2, fat1b, jupb, cldn28, si:ch211-214p13.3, gjd6, cdhr5-rs, wnk4b, popdc2, shroom4, tjp1a, si:ch211-222f23.6, tnk2b, celsr1a, gja13.2, dchs1a, jam3b, fermt2,
popdc1, pard3bb, tbcd, si:ch73-61d6.3, gja12.1, ccdc85ca, cldn20, cldn15la, tjp2a, cdhr5b, frmd4ba, cldna, bloc1s6, vapal, gja3, ccdc85cb, si:ch211-195o20.7, cldn10e, pard3ba, gjb9b, nectin3b, cdh28, dsc2l, celsr1b, ctnna2,
gja12.2, mpp4a, kcna5, ppl, prkci, pgm5, cldn31, pals1b, cldn7b, evplb, cldn10b, dspb, arhgap17a, frmd4bb, tjp2b, nectin1b, oclna, gjd4, pkp3b, pkp1b, si:dkey-91f15.8, jam3a, ajm1, gja8a, nectin3a,
panx1b, cldn2, frmd4a, cntnap2a, add1, ocln1, cgnb, amotl2b, gjd2b, gjc1, gjb1b, gjc4a.2, rab13, ahi1, ppp1r13ba, ppp1r13bb, cntnap1, klhl24a, gja1a, arvcfb, arhgef2a, gjz1, pvrl2l, lrrc7, ssx2ipa,
tjp1b, gjb1a, ajap1, dsg2.2, dspa, marveld2b, ajuba, cxadr, ccdc85b, cldn19, si:ch211-257p13.3, shroom1, celsr3, marveld2a, gjb9a, gjd1b, si:ch211-141e20.2, plecb, cdhr5a, ctnnb1, gja5a, msnb, cldn10l2, ccdc85a, fat3a,
ctnnd1, cldnf, msna, frmd5a, si:ch73-22o12.1, specc1, cldn10d, pleca, vapa, gja10a, fat1a, cdh24b, vezt, patj, oclnb, cldnd, si:ch211-149e23.4, cldn35, tjp3, tp53bp2b, pdlim2, erbin

GO term: cell-cell junction
A cell junction that forms a connection between two or more cells of an organism; excludes direct cytoplasmic intercellular bridges, such as ring canals in insects.
Identifier: GO:0005911
Synonyms: intercellular junction
Parent terms: is a anchoring junction
Child terms with annotated genes: adherens junction (106); gap junction (32); desmosome (20); paranodal junction (3); apical junction complex (93); cell-cell contact zone (16); tight junction (84)
